# A2M

Organism: Homo sapiens
Source: miEAA, miRTarBase mature

microRNAs (3):
- hsa-miR-122-5p
- hsa-miR-128-3p
- hsa-miR-98-5p
